ABF3 (abscisic acid responsive elements-binding factor 3) (part 2 of 3)
Arabidopsis thaliana, UniBind robust binding sites

Method: ChIP-seq peaks with a well-placed motif match, within 1000 bases of a transcription start site

Genes with a site, most supported first, continued:
AT3G16280, AT3G16350, AT3G03295, NSP1, JR1, MPPalpha, UGT88A1, AT3G16525, AT3G16530, RALF23, TOC120, SWEET16, AT3G16700, AT3G16800, AT3G03375, TPR2, AT3G16840, AT3G16850, AAE7, AT3G16940, AT3G16990, UBC32, HCF107, AT3G03455, TAS3,
AT3G17250, NPSN13, AT3G17680, CNGC19, AT3G17770, AT3G17780, PAP17, AT3G17800, PYD1, JAZ3, XPL1, MPK9, AT3G18060, AT3G03615, BGLU44, AT3G03635, AT3G18170, AT3G18230, BTS, AT3G18350, AT3G18360, AT3G18362, MSH2, AT3G03725, AT3G03735,
NUC-L2, AT3G18620, WNK6, ACT2, LPAT5, AT3G18860, AT3G18915, AT3G18930, AT3G18950, MEF20, ETP1, VRN1, AT3G19100, KRP6, PREP1, PARC6, AT3G19274, AT3G03815, ABF4, AT3G19540, PUT5, AT3G19560, ZF2, BUB3.1, AT3G19595,
AT3G03875, AT3G19690, AT3G19850, AT3G03925, AT3G19895, AT3G19970, PUM5, AT3G20300, AT3G20340, CPK9, PAP18, DDL, AT3G20555, AT3G20640, AT3G20710, AT3G20720, AT3G20820, NF-YA9, PSBTN, RBL, BBX32, AT3G21215, MKK5, 4CL5, GLTP3,
UGT84A2, AT3G21620, UGT71B6, AT3G21781, PEX22, AT3G22070, AT3G22100, IQD5, POP2, AT3G22415, WNK2, AT3G22440, AT3G22670, AT3G04305, AT3G04315, ELIP1, AT3G22845, AT3G22910, AT3G22970, AT3G23080, ETR2, AT3G04405, ESE1, TDR1, AT3G23325,
MIR853, EDA6, AT3G23480, AT3G04565, AT3G04575, DVL21, AT3G23690, AT3G23750, RALFL24, AT3G04595, GAE6, AT3G23880, BAM1, GATA1, GFAT, GR1, NCED6, VRN5, AT3G24490, AT3G04685, MSH7, MBF1C, ALDH2C4, AT3G24518, AT3G04775,
AT3G24612, AT3G24614, AT3G24615, TRM34, CLE41, AT3G24840, AT3G24929, AT3G25400, GLYR1, LAG1, AT3G25640, AT3G25700, AT3G26000, AT3G26100, AT3G04975, AT3G04995, AT3G26135, AT3G26395, EIF4B1, AT3G26440, AT3G26580, AT3G26612, ICE1, AT3G26890, SKL1,
AT3G26910, AT3G26934, AT3G26935, YSL6, AT3G27050, AT3G27090, AT3G27210, AT3G27270, AT3G27330, AT3G27350, SDH2-1, AT3G27390, SGF29a, AT3G27470, AT3G27540, AT3G27680, AT3G27770, AT3G27870, AT3G27880, KLCR2, TBL22, AT3G28193, AT3G28216, AT3G28220, GATL10,
AT3G28430, AT3G28690, AT3G28695, AT3G28700, MYB30, AT3G29075, AT3G29240, SDR4, PHS1, UGD2, AFP3, AT3G29645, AT3G05945, AT3G29760, AT3G30165, MYB121, AT3G06045, AT3G30300, AT3G30305, AT3G30380, AT3G30390, DAYSLEEPER, AT3G43110, TES, AT3G43220,
AT3G44100, NEK6, NIT1, AT3G44326, AT3G44380, KP1, AT3G44950, AT3G45020, AT3G45230, AT3G45310, TET3, AT3G45638, MPK3, AT3G45730, EXLA1, AT3G46020, HTB11, RPS15AD, AT3G46080, HERK1, AT3G46450, ACT12, SOS5, TIM9, TRFL1,
AT3G07505, MIR5651, RDUF1, AT3G46630, PCL1, PTAC16, ftsh7, AT3G47080, AT3G47160, PLC9, PLC8, AT3G07705, AT3G47295, ASN1, AT3G47341, AT3G07765, LHCA4, AT3G47550, AT3G47560, AT3G47570, AT3G47580, PYE, AT3G47680, MAG1, AT3G47830,
AT3G47965, ALDH2B4, EDS1, AT3G48115, AT3G48120, CEP3, AT3G07945, AT3G48390, AT3G48515, KING1, AT3G48570, CXE12, AT3G48760, AT3G48790, AT3G48800, AT3G48810, AT3G48820, AT3G48830, AT3G48980, AAE3, AT3G49070, AT3G49115, AT3G49270, NAC062, AT3G49540,
LSU3, ATG13, DIN11, AT3G49650, AT3G49796, ARLA1C, AT3G49930, MYB77, CYCD3;3, HEC2, AT3G50380, AT3G50685, AT3G50690, MIR8167c, BEH1, AT3G08160, GATL2, AT3G50800, AT3G08165, PSBO2, COR413-PM2, AT3G50845, AT3G50850, AT3G50860, AT3G50910,
LPPepsilon1, XERO1, AT3G51230, F3H, AT3G08190, AT3G51360, AT3G51370, AT3G51470, AT3G51500, AT3G51510, AT3G51530, AT3G51540, FER, AT3G51730, AT3G51750, ATG2, EM1, G4, SAC8, CAX3, AT3G51890, AT3G51930, AT3G51950, AT3G08215, BZIP24,
ASAT1, AT3G51980, AT3G51990, NRPB11, AT3G52100, AT3G08230, AT3G52105, AT3G52220, AT3G52230, AT3G52330, SPP2, AT3G52350, AT3G52360, SYP122, AT3G52526, MDAR1, FBA8, AT3G52990, PP2-A15, AT3G53170, NodGS, AT3G53380, AT3G53390, AT3G53400, AT3G53470,
TRM19, PPa4, AT3G53670, Fes1B, AT3G53830, SIGC, AT3G53950, AT3G53980, AT3G54000, HCEF1, AT3G54100, PUMP1, AT3G54130, PTR1, AT3G54200, AT3G54360, AT3G54363, AT3G54366, AT3G54390, AT3G54400, AT3G08390, AT3G08395, AT3G54440, AT3G54460, AT3G08405,
AT3G54500, AT3G54510, BZIP25, AT3G54625, AT3G54680, AT3G54740, AT3G08415, AT3G54760, ZR3, AT3G08430, AT3G08435, AT3G54880, LHCA1, PDIL1-3, AT3G08455, AT3G08465, AT3G55290, AT3G55410, AT3G55430, TPI, AT3G55570, P5CS2, AT3G55780, AT3G55795, SBPASE,
EPC1, AT3G56050, AT3G56080, AT3G56085, FER3, AT3G56140, AT3G56160, CAN, AT3G56210, AT3G56260, AT3G56270, AT3G56290, AT3G56300, AT3G56320, AT3G56330, AT3G56350, AT3G56360, AT3G56370, HIT3, AT3G56580, UMAMIT10, CAM3, AT3G56880, AT3G08785, PSRP5,
AT3G56920, AT3G56930, AT3G08795, CRD1, AT3G08815, AT3G08825, ARR9, AT3G57060, AT3G57062, AGL16, AT3G57340, AT3G57380, AT3G08925, AT3G57540, NAGK, AT3G57570, AT3G57630, SCE1, AT3G57930, AT3G57940, AT3G09025, AT3G58035, SINAT2, AT3G58060, PDCB5,
AT3G58110, AT3G58140, AT3G09135, AT3G58540, AT3G58640, AT3G58730, CSY2, AT3G58760, GAUT15, PAR2, PAO3, AT3G59110, PRN, TXR1, AT3G59290, AT3G59340, AT3G59350, UTR6, AT3G59440, AT3G59470, AT3G59490, AT3G59500, AT3G59580, AT3G59650, AT3G59660,
AT3G59670, AT3G59765, SAC9, AT3G59780, LETM1, MTHFR1, AT3G60090, AT3G09355, AT3G60110, AT3G60150, DL1E, AT3G60200, AT3G60238, AT3G60340, SHOT1, AT3G60510, AT3G09425, AT3G09435, AT3G60540, ATG8G, AT3G60690, AT3G60780, MAP65-4, AT3G60850, AT3G09495,
FLA10, AT3G60910, AT3G60966, AT3G60980, PP2-A13, LCR52, MYB17, AT3G61260, AT3G61270, SK21, SYP73, BRH1, AT3G61560, SLD1, AT3G61610, RRP41, CRF6, AT3G61680, AT3G61690, SDG14, AT3G61800, AT3G61826, AT3G61829, RS31, AT3G61870,
AT3G61960, AT3G62070, PIL2, AT3G62110, AT3G62120, LCD, AT3G62140, ABCB21, AT3G62260, BZIP53, AT3G62430, SAF1, AT3G62450, AT3G09815, AT3G62590, ATERDJ3B, AT3G09825, AT3G09835, AT3G62615, AT3G62630, AT3G62640, AT3G62695, ABCC14, AT3G62940, AT3G62970,
AT3G63020, MBD4, EDL3, AT3G63070, TKL, BIL4, AT3G63340, AT-HSFA7B, TRM5, AT3G63460, scpl40, AT3G63480, EMB3126, TTA2, AT3G63510, CCD1, MEE44, AT4G03585, ANTR2, TRM15, BAM2, AT4G00530, NAD-ME2, AT4G00580, AT4G03665,
KEA2, FRI, AT4G00700, BSK3, AT4G00750, AT4G00810, AT4G00840, GIF3, ECA2, AT4G00905, AT4G00953, CRK41, AT4G00990, AT4G03805, AT4G03815, PYL7, AT4G03845, AT4G03855, ADNT1, AT4G01110, GBF2, AT4G01210, AT4G01240, AT4G01280, AT4G01330,
BPS3, AT4G01400, AT4G01410, AT4G01460, NTM1, NAC069, AT4G01575, AT4G01590, AT4G01593, AT4G01610, WRKY47, AGY1, AT4G01810, KCO5, AT4G01860, AT4G01865, AT4G01870, AT4G01880, AT4G01883, AT4G01910, AT4G01915, NFU1, AT4G04035, AT4G01960, AT4G02005,
STP7, AT4G02055, PRL, AT4G02110, AT4G02120, GATL6, AT4G04065, AT4G02170, SUS3, SEC15B, SAG21, MIR2936, AT4G02410, XT2, AT4G02550, AT4G02555, AT4G04205, MLO1, NET1C, UBQ14, AT4G04335, AT4G03010, AT4G03030, AT4G03100, AT4G03135,
AT4G03140, GRH1, AT4G03200, PETC, AT4G03340, AT4G04535, SRF3, AT4G04625, RMA1, TPC1, FIB, PUX4, RbcX1, ATPC1, AT4G04690, AT4G04995, CLS, GSL1, NDB2, UBQ11, AT4G05070, AT4G05071, PSBQ-2, UBQ10, AT4G06534,
AT4G07408, AT4G05285, ORP1C, AT4G08230, SAH7, AT4G08850, FBW2, AT4G09035, AT4G05695, AT4G09060, AT4G09420, MYB6, AT4G09500, AT4G09630, AT4G09649, ATPD, TT8, CYTC-2, AT4G10080, AT4G10360, AT4G10613, AT4G05810, AT4G10730, AT4G05815, AT4G10740,
AT4G10750, AT4G10820, AT4G10843, AT4G10910, UGE5, AT4G10970, AT4G11175, AT4G11211, BTI2, MPK5, AT4G11350, RHA1A, AT4G11560, AT4G11570, GPX6, AT4G11800, MIR8172, PLDGAMMA2, AT4G11845, AT4G11860, AGL14, CCS52A2, PGRL1B, AT4G11990, AT4G12070,
AT4G12115, SEC1B, AT4G05965, AT4G12130, GAE5, AT4G12270, AT4G12410, TPPF, AT4G12690, scpl20, AT4G12990, AT4G13010, AT4G13160, AT4G13180, AT4G06010, AT4G06015, AT4G13245, NYC1, AT4G13265, AT4G13270, AT4G13400, SUVH9, AT4G13530, GR-RBP2, HOG1,
AT4G14000, SBP1, SBP2, AT4G14260, AT4G14270, AT4G14290, AT4G14300, AT4G14310, AT4G14315, AT4G14350, AT4G14360, AT4G14420, AHL20, AT4G14490, AT4G14500, AT4G14530, NF-YB3, IAA14, AT4G14620, AT4G14720, AT4G14730, AT4G14805, AT4G14810, MIR780, AT4G14900,
TUA6, MAPR4, AT4G15070, AT4G15075, FAR1, AT4G15120, CCT2, AT4G15140, ABCG42, AT4G06295, BBX30, CYP702A6, AT4G15430, AT4G15470, AT4G15545, CLA1, AT4G06335, AT4G16105, AT4G16140, AT4G16141, AT4G16146, AT4G16150, AT4G16155, ATOEP16-2, AT4G16180,
AT4G16190, AT4G16260, OPT3, AT4G16442, AT4G16490, AT4G16500, AT4G16510, RGF6, AT4G16545, AT4G16560, PGSIP8, AT4G16640, AT4G16650, AT4G16660, AT4G16670, AT4G16680, ACX1, PLA-I{beta]2, VRN2, AT4G16980, AT4G16983, AT4G17240, AT4G17243, AT4G17245, AT4G17280,
NS1, G2484-1, AT4G17420, AT4G17430, AT4G17440, ERF-1, RAB1C, AT4G17540, G3Pp4, AT4G17560, AT4G17610, AT4G17612, AT4G17720, SYP23, AT4G17765, AGD8, AT4G17940, AT4G18060, AT4G18070, SSP4b, AT4G18150, WRKY28, AT4G18230, SS4, AT4G18520,
AT4G18530, CIPK12, AT4G18810, AT4G18815, BEH3, AT4G06855, AT4G18900, AT4G18950, AtS40-3, EDR2, AT4G19110, AT4G19130, AT4G19140, AT4G19200, AT4G19220, CYP707A1, AT4G19390, AT4G06895, AT4G19440, AT4G19550, CYCT1;2, AK-HSDH II, PTAC9, AAH, AT4G20820,
AT4G20830, AT4G20930, AT4G20935, AT4G21060, DOF4.5, AT4G21170, ATERDJ2B, ATK1, PSBQA, AT4G06995, AT4G21310, HSA32, PUB8, B120, FBS2, AT4G21515, SPHK1, AT4G21570, ENDO5, AT4G21740, AT4G21870, AT4G21880, AT4G21910, AT4G21930, APG8A,
SRF8, KT2/3, ISU1, AT4G22240, IM, MRB1, AT4G22290, APT3, TPPG, AT4G22610, MYB85, CYP706A1, AT4G22730, MBD1, SMO1-2, AT4G22790, AT4G22820, LDOX, PGR5-LIKE A, NYE1, PYR4, AGL19, AT4G23000, AT4G23050, AT4G07110,
GSH1, AT4G23440, AIRP1, AT4G23490, AT4G23620, BTI1, CDPK6, CHX17, AT4G07180, AT4G07185, CRF2, AT4G23840, AT4G23910, UGE2, ARF9, AT4G07235, AT4G07240, AT4G24110, SHD, AT4G24200, AT4G07250, WRKY7, GH9A3, AT4G24265, AFB4,
CIPK8, AT4G24480, AT4G24565, DIC2, AT4G24760, ECIP1, AT4G07285, AT4G24805, TPD1, AT4G25020, AT4G25030, AT4G25260, AT4G25280, SHB1, SAP10, AT4G25390, AT4G07375, AT4G25410, AT4G07385, CBF2, CBF1, SLK1, LAF1, ACYB-2, AT4G25580,
AT4G25620, AT4G25670, AT4G25680, BETA-OHASE 1, AT4G25800, AT4G25835, CIL, PIRL8, RPS2, BGAL12, AT4G26450, WIP1, AT4G26490, CPSUFE, UKL4, CBL3, AT4G26630, SHV3, MAP65-2, AT4G26770, VTC2, MAPKKK16, AT4G26910, ACO2, AT4G27250,
BBX28, AT4G07805, AT4G27350, AT4G27360, AT4G27415, AT4G27450, AT4G07845, PPI1, AT4G07865, AT4G27510, ENODL2, AT4G27530, AT4G27595, AT4G27657, AT4G27720, MIR828, ACBP2, AT4G27840, AT4G27845, AT4G27870, MTM1, CRF4, AT4G28140, AT4G28240, AT4G28290,
AT4G28330, AT4G28440, CKL6, RIC7, MRL7, PHR1, ABCB23, IAA11, PSB28, AT4G28703, YUC8, PSAE-1, AT4G28755, ckl4, AT4G29000, AT4G29103, SNF7.1, AT4G29310, DER1, VPS15, AT4G29440, AT4G29780, PIRL7, AT4G29890, ORC5,
AT4G29960, AT4G30060, VEL1, AT4G30240, AT4G30350, AT4G30410, AT4G30490, AT4G30500, AT4G30620, AT4G30630, QWRF8, AT4G30780, HHP2, UBP24, AT4G30900, WRKY32, AT4G30940, SIP3, AT4G30970, MIR156b, AT4G30975, AT4G31130, AT4G31170, AT4G31180, AT4G31310,
AT4G31330, AT4G31340, AT4G31510, CSLC5, WIN2, AT4G31830, ENODL15, AT4G08585, AT4G08595, AT4G31960, AT4G32105, AT4G32140, PANK2, AT4G32190, AT4G08665, AT4G32272, AT4G32285, AT4G32290, CESA1, AT4G32440, AT4G32480, AT4G32610, AT4G32620, AT4G32750, AT4G32760,
AT4G32765, VTE1, AT4G32820, AUR1, AT4G32870, AT4G32930, GAMMA-VPE, GLDP1, AT4G33080, AT4G33150, AT4G33170, AT4G33180, AT4G08775, FAB1A, AT4G33420, BAK1, AT4G33440, AT4G33467, KUP5, AT4G33540, AT4G33905, AT4G33910, AT4G33920, AT4G33980, AT4G33985,
ABF3, MBR2, CAD5, ALDH3I1, AT4G34270, AT4G34280, AT4G08965, AT4G34320, HDR, AT4G34360, AT4G08985, RRTF1, AT4G34450, CAP1, GBF6, SQS2, ADC2, ASE2, AT4G34750, AT4G34760, ROC5, HIPP25, AT4G35070, AT4G09125, LOG5,
AT4G35240, HCF244, AT4G09145, TMT2, CLC-E, AKR2, PIRL4, NTL9, CST, STY17, AT4G35840, AT4G35850, FBS4, AT4G35940, CSDP1, AT4G36032, SAUR9, GATA7, SFH12, AT4G36520, AT4G36600, AT4G36648, PMT6, AT4G09365, HVA22K,
AT4G09375, GBF1, APP1, AT4G36770, BEH2, AT4G36820, HOS3-1, AT4G36945, AT4G36960, AT4G37220, AT4G09485, MYB73, BRU6, KAI2, AT4G37480, AT4G37510, AT4G37550, HLS1, BT5, AT4G09515, ACA2, AT4G09535, AT4G37660, PCK1, AT4G37895,
AGL21, AT4G38060, AT4G38213, AQI, AT4G38330, EXLA2, AT4G38401, AT4G38405, AT4G38410, sks9, AT4G09705, STY46, AT4G38660, AT4G09755, AT4G38810, SAUR15, AT4G38905, AT4G38932, AT4G38940, AT4G38950, BBX19, FBA2, BZS1, RD19, SHL1,
AT4G39150, AT4G39160, APL3, CCR1, CAD9, AT4G39360, PLS, AT4G39404, AT4G39530, SK2, AT4G39630, AGT2, AT4G39670, AT4G39700, PLAT1, TPPH, MIPS1, AT4G39838, AT4G39925, AT4G39930, AKN2, AT4G39952, AT4G09985, AT4G39985, RABA4B,
AT4G40011, AT5G01050, AT5G01075, AT5G00735, AT5G00740, AT5G01200, AT5G01215, AT5G00745, LAX1, AT5G01260, CPL2, AT5G01300, AT5G01420, AIRP2, LECRKA4.3, AT5G01570, FER1, AT5G01670, AT5G00785, AT5G01740, AT5G01760, CIPK15, AT5G01850, AT5G01880, AT5G01881,
AT5G01990, AT5G02000, SIS, AT5G02050, AT5G02060, AT5G02090, UNE18, OHP, FHL, AT5G02230, ABCI20, AT5G02280, AT5G02330, AT5G02350, MT2B, AT5G00840, DAU1, PLL2, AT5G02420, Hsp70-2, HSC70-1, AT5G02530, AT5G02570, AT5G02650, SGR9,
GSTL1, GSTL3, PRR7, AT5G02815, RHL2, AT5G02860, UPL4, AT5G02940, AT5G02950, AT5G02960, AT5G02970, IMPA-9, LPPgamma, AT5G03140, P58IPK, AT5G00905, CPUORF47, DIP2, UBQ3, AT5G03250, AT5G03285, IDH-V, AT5G03330, AT5G03350, AT5G03355,
AT5G03460, AT5G03495, AT5G03510, RAB8C, RABC2A, AT5G03560, IREG2, ATMDAR2, HSFA3, CPSRP54, AT5G04020, AT5G04090, GYRB2, GLU1, SYTC, AT5G04250, AT5G04270, BTR1L, AT5G04440, AT5G04460, AT5G04500, AT5G04550, DME, SIR, AT5G00985,
AT5G04710, ADR1-L2, AT5G04885, NOL, AT5G04920, AT5G04933, SUVH1, CEV1, AT5G05180, AT5G05200, AT5G05210, AT5G05250, AT5G05330, AT5G05370, PRA1.B3, AT5G05400, DREB2A, PYL5, AT5G05480, SYN1, PAI2, AT5G05790, AT5G05795, UGT76C1, AT5G05880,
AT5G05965, AT5G06040, GPAT7, AT5G06220, AT5G01255, NHL3, AT5G06370, AT5G06380, UBP12, AT5G06670, SPC98, LEA4-5, AT5G06970, AT5G06980, AT5G07020, AT5G07080, RBL3, XBAT33, AT5G01385, ML4, BON2, GDH2, DGK1, TOM5, AT5G08050,
AT5G08075, SYP132, AT5G01475, AT5G08139, SOB5, AT5G08240, AGAL2, FTRA2, AT5G08630, FLS1, AT5G08670, AT5G08680, ATAF2, AT5G01615, AT5G09225, SRT2, EICBP.B, U2.5, MTHSC70-2, AT5G09620, AT5G09760, AT5G09800, CESA5, TGA4, AT5G10070,
AT5G10080, AT5G01655, FLC, MIPS3, AT5G10190, AT5G10290, MES5, AGP4, AT5G10435, MSL2, NET2C, AT5G01825, AT5G10730, AT5G10740, AT5G10745, AT5G10750, MIR156d, AT5G10946, KNAT4, U6.11p, AT5G11230, CYC3B, AT5G11310, AT5G11420, ASP3,
EMF1, GulLO3, AT5G11560, AT5G11565, AT5G11650, AT5G11700, AT5G11710, AT5G11730, AGP15, NDL2, AT5G11970, AT5G12043, AT5G12150, CLT3, LRP1, AT5G12340, AT5G12850, AT5G12930, AT5G13100, G6PD2, AT5G01985, AT5G01995, AT5G02015, AT5G02045, JAZ10,
AT5G13240, AT5G02075, SFC, AT5G13310, AT5G13360, SULTR4;1, GUN5, PDAT, SMT1, SIG4, AT5G13760, AT5G13770, AT5G02105, AT5G02115, FZR3, AT5G13845, NACA3, AT5G13880, AT5G13920, TT4, EXO70C2, NAC084, KNU, MPL1, IMD1,
AT5G14210, AT5G14290, CXE16, AT5G14370, AT5G14500, DRM2, AT5G14690, AT5G14710, AT5G14720, CA2, AO, FDH, SAG101, BNQ2, TDP1, AT5G15175, AT5G15180, AT5G15190, AT5G15260, CASP5, AT5G02355, AT5G02375, AT5G02395, SPX4, AT5G15340,
EDL1, CLPB3, AT5G15500, AT5G15510, AT5G15570, LNG1, SP1L4, RGP2, AT5G15700, AT5G15710, SEP1, PCME, TBL19, AT5G15910, AT5G15950, KIN2, AT5G16010, GRF5, AT5G16060, AT5G16090, AT5G16120, AT5G16200, AT5G16210, SYN4, AAE5,
AT5G16375, CAC1, AT5G16460, AT5G16470, PFA-DSP5, AT5G16500, AT5G16550, TIC40, RAD4, DHAR3, TOZ, ITPK1, AT5G16810, HSF3, AT5G02595, SYP21, BPA1, CSLD2, AT5G16990, AT5G17165, AT5G17180, AT5G17190, AT5G17360, AT5G17460, RGL3,
AT5G17500, AT5G17760, AT5G02775, AT5G02785, PSRP6, ATMS1, AT5G02835, AT5G02855, AT5G18005, SAUR19, AT5G18130, AT5G18150, GDH1, AT5G18190, AT5G18200, AT5G18340, AT5G18450, AT5G18460, AT5G18470, CHR17, AT5G18630, BMY3, AGP25, SPL7, AT5G18910,
AT5G18920, AT5G02945, AT5G02955, AT5G02985, AT5G03005, AT5G03015, AT5G19100, AT5G19110, AT5G19120, AILP1, AT5G19240, AT5G19250, AT5G03075, AT5G19340, CLT1, AT5G19390, STT3A, AT5G03095, AT5G19730, TUA3, emb2734, AT5G19860, AT5G19875, AT5G19930, AT5G19940,
NUDX19, AT5G20100, HBP5, SPX1, AT5G20190, AT5G03115, PI, Phox3, AT5G20700, SUS1, AT5G20885, AT5G20890, JAZ12, AT5G21020, AT5G21100, CIPK26, YLMG2, PAA2, AT5G21970, TPR7, RHF2A, AT5G22070, NAC089, ELM1, AT5G22355,
AT5G03395, AT5G03465, AT5G22608, ADT5, AT5G22730, alpha-ADR, AT5G22820, MGT10, AT5G03535, AT5G22850, HTB2, AAE17, AT5G23280, AT5G23460, AT5G23470, AT5G23610, AT5G03635, AT5G23680, AT5G23690, AT5G23850, AT5G23890, AT5G24000, AT5G24130, AT5G24210, AT5G24215,
SOS3, MEB2, SS1, AT5G24320, AT5G24355, IRE1-1, AT5G03755, BGLU31, TIP, LSU2, AT5G24690, AT5G24710, AT5G24735, VSP2, AT5G24810, AT5G24820, CRY3, AT5G24879, AT5G24880, COL4, AT5G24970, AT5G24980, AT5G25010, AT5G25030, AT5G25040,
AT5G25050, AT5G25100, AT5G03915, CYP71B11, AT5G25170, AT5G03945, AT5G25240, AT5G25280, DGR2, AT5G04015, AT5G25510, AT5G25520, AT5G25590, AT5G25625, AT5G25630, AT5G04065, AT5G04075, AT5G25756, AT5G25770, AT5G25920, AT5G25990, AT5G25995, AT5G26200, AL4, AT5G04205,
AT5G04215, MSS1, AT5G26731, AT5G26600, AT5G26770, IREG3, AT5G26840, SYP41, AT5G26990, AT5G04345, TPR3, CNI1, PNC2, ALY1, HTA7, AT5G04435, AT5G27730, TOPP8, AT5G27920, AT5G04685, AT5G28262, BIP1, AT5G04785, AT5G28620, WVD2,
PHL1, AT5G33390, PAP26, OS9, AT5G35180, AT5G35460, AT5G35870, AT5G35970, HCF109, scpl1, AT5G37010, RVE2, AT5G05455, AT5G37490, EMB1467, AT5G37550, AT5G37790, SOS4, AT5G38210, GRF3, AT5G05785, AGL77, AT5G39080, AT5G39090, AT5G39520,
AT5G39530, AT5G39535, AT5G39560, AT5G39570, DAU2, CDF2, UMAMIT40, AT5G40250, SWEET8, AT5G40340, AT5G40450, AT5G40470, EMB3012, AT5G40645, SDH2-2, AT5G40660, AT5G40670, AT5G40720, AUG6, LHT1, SYN2, AT5G40855, AT5G40860, AT5G06085, MIR5659,
AT5G40945, RPL27, RWP1, AT5G41050, AT5G41060, GDPD2, AT5G41100, AT5G41170, AT5G41460, BTI3, AT5G41620, AT5G41690, UBC8, AT5G41780, AT5G41800, AT5G41810, BIP2, RPN12b, AT5G42050, AT5G42290, CML37, AT5G42440, AT5G42740, DFR, IPK1,
U2AF35B, AT5G42825, AT5G06425, AT5G42940, AT5G42950, TRX3, UBC18, AT5G43100, AT5G43400, AT5G43401, ETFBETA, AT5G43450, AT5G43455, AT5G43460, TZP, PnsB5, APS4, AT5G43870, TRM21, MYA2, AT5G44040, AT5G44050, AT5G44060, AT5G44063, ABCI21,
GLK2, AT5G06565, RING1A, AT5G44283, AT5G44286, TUB4, AT5G44345, PHT4;6, AT5G44375, GALS2, CHR4, AT5G44820, AT5G45120, MIR168b, AT5G45310, CYP707A3, AT5G45410, maMYB, AT5G45430, AT5G45630, AT5G45740, AT5G45745, RABA1c, AT5G45790, CIPK20,
AT5G45840, AT5G06785, KAT1, AT5G46295, AT5G46297, U6.29, WRKY8, KCO2, SSP4, ABCB7, MYC3, AT5G46780, AT5G46870, HB-7, AT5G46900, AT5G46910, LON2, AT5G06935, AT5G06945, LIL3:2, BI1, AT5G47180, AT5G47190, RAB1A, ERF2,
AT5G06965, NUDT8, AT5G47250, AT5G47260, AT5G06995, AT5G07005, AT5G47380, AT5G47400, AT5G47420, TIP2;3, RABA5a, AT5G47610, AT5G47620, mtACP3, AT5G07015, NF-YB2, NUDT2, AT5G47660, AT5G47740, GAUT4, PFK2, MIR5665, MET18, NSP5, AT5G48190,
AT5G48200, BBX8, AT5G07095, AT5G48412, AT5G48480, AT5G48540, AT5G48610, AT5G48655, AT5G48675, PRMT4A, AT5G49100, AT5G49110, AT5G49120, AT5G49140, GEX2, AT5G49152, AT5G49215, AT5G49280, AT5G49440, AT5G49525, AT5G49540, BLOS2, U4.3p, U1.13p, AT5G49560,
AT5G49900, cpHsc70-2, AT5G50000, AT5G50230, PIMT2, AT5G50360, AT5G50361, HVA22E, AT5G07705, AT5G50860, AT5G50900, CLPC1, CRL, ERD1, AT5G51110, PABN1, AT5G51150, AT5G51260, SWI1, AT5G51340, ATTPPA, AT5G51585, PBS2, KEA5, NEET,
AT5G07785, AT5G51740, AT5G51840, AGL71, AT5G51880, CBF4, AT5G07855, BAG1, MIR4245, AT5G52070, I-2, GB1, RUP1, SHOC1, LTI65, AT5G52410, AT5G52420, AT5G52430, SCL8, AT5G52550, USP, BETA-OHASE 2, AT5G52580, AT5G52660, AT5G52815,
AT5G52820, MAKR6, AT5G52950, AT5G52960, AT5G52980, AT5G52990, SPDS3, AT5G53140, AT5G07955, AT5G53220, AT5G53270, PDV1, CRF3, UBC10, AT5G53310, AT5G53440, ORG1, AT5G07995, AT5G53480, AT5G53490, AT5G53540, YSL3, AT5G53570, AT5G08085, TAT7,
AT5G08095, HB52, U3D, HGO, AT5G54240, ATM2, CcdA, AT5G08175, AT5G54300, AT5G54450, BBX29, AT5G08205, PBP1, AT5G08215, ATK3, AT5G54760, TSB1, SGP1, AT5G54860, AT5G54940, AT5G54950, PDC2, AT5G54970, AT5G55070, MAPKKK15,
VTC5, AT5G55180, IAMT1, AT5G55400, NHX3, AT5G55530, AT5G55570, AT5G55580, AT5G55640, AT5G55660, AT5G55670, CRR21, MIR156h, AT5G55840, AT5G08385, AT5G56040, AT5G56100, UBC30, ARP8, AT5G56190, AT5G08435, WIP2, AT5G56240, WRKY2, AT5G56350,
AT5G08575, PUM12, AT5G08585, AGP14, PFK7, AT5G08645, GNC, AT5G56990, AT5G57000, ckl12, LUT2, ABI2, AT5G57100, AT5G57345, VIN3, AIL5, AT5G57480, AT5G08715, TCH4, AT5G57610, AT5G08725, CIPK21, AT5G57640, TET15, AT5G57815,
AT5G57885, AT5G57887, SKIP1, TIL, AT5G58090, AT5G58100, ROS3, PHOT2, AT5G58150, AT5G58160, AT5G58330, AT5G58340, WNK4, SIP1, EOL2, FOLK, AT5G08840, AT5G58570, AT5G58575, AT5G58610, PSY1, AT5G58660, ROC7, AT5G58720, DDB2,
cPT4, AT5G58784, AT5G58787, AT5G58800, ftsh9, AT5G58950, AT5G08880, GIL1, AT5G59020, AT5G59080, UXS3, UBC7, LTP3, TRP1, AT5G59480, AT5G59490, AT5G59500, RDUF2, BOA, UGT76E2, AT5G59610, AT5G08930, AT5G59790, RHL41, AT5G08935,
AT5G59840, AT5G08940, ADF3, AT5G59900, HTB4, AT5G59960, PRR3, PUM18, RIP5, TET4, AT5G60270, ALP, AT5G60430, AT5G60580, ABCF1, AT5G08975, MYB34, ECT3, GR-RBP3, AT5G61345, AT5G61350, TOC1, RPE, AT5G61450, AT5G61510,
AT5G61520, AT5G61530, AT5G61590, AT5G09020, AT5G61670, CNX1, AT5G61820, AT5G61830, ML1, SLK2, BAG2, AT5G62130, MIR399c, GT18, AT5G09050, AT5G62260, MYB99, BAG7, U2.15, AT5G62610, AT5G09085, HA11, AT5G62710, AT5G62820, AtVEX1,
AT5G62860, HCA2, AT5G09095, emb1692, AT5G63190, AT5G63375, AT5G63380, AT5G63490, AT5G63500, GAMMA CAL1, AT5G63620, AT5G63640, SNRK2.5, PDF2.5, AT5G63700, ARI15, DGK2, NAC102, UVR8, RGLG3, SAL1, TBL14, AT5G64030, PSAN, PI-4KBETA1,
AT5G64120, AT5G64170, AT5G64180, AOX2, AT5G64220, EXL2, AGP1, AT5G64320, SAC51, AT5G64395, AT5G64400, AT5G64430, AT5G64505, TIN1, AT5G09200, AT5G09205, FAS2, CMPG2, AT5G64710, AT5G64780, AT5G64790, WRKY51, ABCF5, AT5G64850, AT5G64870
